GO term: L-glutamate N-acetyltransferase activity, acting on acetyl-CoA as donor
Species: Danio rerio
Database: Gene Ontology annotations
Description: Catalysis of the reaction: L-glutamate + acetyl-CoA = N-acetyl-L-glutamate + CoA + H+.
Identifier: GO:0004042
Synonyms: acetyl-CoA:L-glutamate N-acetyltransferase activity
Parent terms: is a L-amino-acid N-acetyltransferase activity
Aspect: molecular function
Evidence codes: IBA biological aspect of ancestor; IDA direct assay; IEA electronic annotation

Genes annotated directly (1):
- nags (N-acetylglutamate synthase): enables, IDA PMID:24465614; IEA; IBA
